Relations of Homo sapiens TBCCD1 in curated interaction databases, through Pathway Commons

TBCCD1 interacts with CCDC9 (BioGRID) [PMID 33961781]; CD6 (BioGRID) [PMID 33961781]; CDC25C (BioGRID) [PMID 28675297]; CETN1 (IntAct) [PMID 20168327]; DCAF11 (BioGRID) [PMID 33961781]; DDX39A (BioGRID) [PMID 32393512]; ELAVL1 (BioGRID) [PMID 19322201]; FAM13A (IntAct/BioGRID) [PMID 28514442, 33961781]; HIC2 (IntAct/BioGRID) [PMID 28514442, 33961781]; IFT88 (IntAct) [PMID 20168327]; KRBA1 (IntAct/BioGRID) [PMID 28514442, 33961781]; LURAP1L (IntAct/BioGRID) [PMID 32296183]; MOV10 (BioGRID) [PMID 22658674]; NXF1 (BioGRID) [PMID 22658674]; PPP2CA (IntAct/BioGRID) [PMID 28514442, 33961781, 35271311]; PPP2CB (IntAct/BioGRID) [PMID 26186194, 28514442, 33961781]; PPP2R1A (IntAct/BioGRID) [PMID 26496610, 28330616, 28514442, 33961781]; PPP2R1B (IntAct/BioGRID) [PMID 28514442, 33961781]; PPP2R3B (IntAct/BioGRID) [PMID 28514442, 33961781]; PRKACG (BioGRID) [PMID 33961781]; RNF10 (BioGRID) [PMID 33961781]; SIRT1 (IntAct/BioGRID) [PMID 28514442, 33961781]; TFPT (BioGRID) [PMID 33961781]; USP47 (IntAct/BioGRID) [PMID 28514442, 33961781]; ZNRD2 (IntAct/BioGRID) [PMID 28514442, 33961781].